Organism: Homo sapiens
Source: ChEA3 tissue library, heart
Content: genes co-expressed with the factor in samples of this tissue

Co-expressed genes (300):
HIC2, LYPD6, HUNK, SDK2, STOX1, CTTNBP2, EPHB2, NCCRP1, ALX1, ZNF608, LIX1, UGT3A1, TMEM97, BMPER, NETO1, RFC5, AFF2, ZBTB39, XKR5, CSRP2, SLC6A2, GINS1, GLI3, CIT, TBX4,
RRM2, HMGA2, PAQR8, GPR19, LAMA1, MSX2, MEX3A, GGT3P, AMER3, PLPPR5, TET3, GINS2, ACP3, POLE, FADS1, ESPL1, NOS1AP, CDC25A, FAM89A, CDCA7, PSPC1, NRP2, MCM10, PRIM1, TTLL4,
MACROH2A2, SHROOM2, FBXO5, ZNF689, CCNJ, IGDCC3, EZH2, FGFR3, CSNK2A2, LRRTM1, TENM3, FOLR1, SYT10, HJURP, SMARCA4, MEIS1, ZC4H2, DUSP6, SKP2, SENP1, SOX11, IPO5P1, FERMT1, RP11-175P13.3, NINL,
KIF4A, TAC3, NCAPH, DCLRE1B, KIF24, TIMELESS, KDM6A, PLPPR4, SPIN4, DTL, FANCD2, ACP4, CDC6, ZKSCAN2, TMEM88, TUBA1B, HASPIN, ARHGAP42, C1orf226, MSI1, CDH3, NUCLEOLINP1, NEMP1, ATXN7L3B, RP11-501C14.7,
BTF3L4, H2AZ1, CBLN2, SRSF2, CDCA4, BEND3, EFS, ISL1, NOL4L, CEP72, LRRC4, USP42, FSHR, RP11-615I2.3, CCNF, CBX5, THPO, CTSV, DDIAS, RFWD3, RPS3AP34, HACD3, ZNRF3, SKA1, WDR86,
SPMIP5, DPYSL5, RAD51AP1, AMHR2, PRICKLE1, GTSE1, COL2A1, DNMT3A, CENPV, CDC25C, GLI2, UGT3A2, ZFHX2, TANC2, BACH2, ZMYM3, JAG1, POLD3, PRDM6, CLCN5, TYMS, KDM2B, RAN, P3H2, KDM1A,
SLC16A9, NUP50, RAD54L2, RNFT2, FBXW8, BCL9, NUP210, SLC4A8, HS3ST5, SIAH3, NLGN3, ZNF695, SRSF7, SFPQ, PAICS, SGPL1, ENPP7P5, TRIM71, SINHCAF, KRT18, TENM4, FANCA, ZNF93, CHEK1, RFC3,
ZNF92, PBX3, DDX11, CCNA2, E2F5, ZIK1, AC009014.3, ZNF43, ELOVL6, EXO1, NXPH2, RP13-726E6.2, SIMC1, CYB5D1, CTCF, TBL1Y, ATP6V0A2, MYCL, SPAG5, SLBP, CCDC138, CHST11, KRT8, ARID1A, MASTL,
CACNG4, ELAPOR2, STIL, SAP130, HAPLN4, SLC2A3, NKX3-1, ZNF516, POGK, NUP214, BMP2, UMPS, NONO, ARSDP1, SRSF12, SRSF3, POTEI, TACR3, LMNB1, FGFR2, PLAGL2, SMC3, ADCY10, INAVA, ABCB11,
DRC2, ZNF195, TSPYL3, NCAPG, ARHGAP19-SLIT1, ZWINT, RPL6, SPDL1, DUSP12, TCF7L2, INSM1, RPS3AP43, GNAL, VANGL2, CSE1L, CGNL1, ACVR2B, RBM12, GGT2P, PABPC1P1, KIF18A, HELLS, BNIP3P27, SMARCD1, SALL1,
SLC35B4, SACK1H, ZNF124, KCNH5, CCNB2, LGR4, SLC5A7, POTEF, LRRN4, BAMBI, PARD6B, ZNF732, FOXM1, TTC28, TIAM2, SGO1, EP400, EMC3-AS1, AUTS2, MDK, IGF2BP2, SPATA46, FGF10, NUP155, MINAR1,
KCNA1, LRIG3, SCML2, PCDH7, FBXL14, KNOP1, CCDC34, CDCA8, H2AC16, ZNF714, NID2, BORA, DEPDC1B, GRHL2, CDC45, RELN, NEO1, GPR50, CDCA3, AUNIP, KEL, GTF3C2, CCT2, NVL, SEPTIN3

Transcription factor: LEF1 (lymphoid enhancer binding factor 1)
